Phenethyl isothiocyanate
Homo sapiens, DSigDB

Evidence: PubChem bioassay activity

Targets (4):
- AHR (aryl hydrocarbon receptor): Potency 54.5935 uM; AhR Potency (uM) 56.7293 uM
- ESR1 (estrogen receptor 1): Potency 54.5935 uM
- HSPB1 (heat shock protein family B (small) member 1): Ratio Potency (uM) 12.3269 uM
- NR1H4 (nuclear receptor subfamily 1 group H member 4)
